# PD081309

Organism: Homo sapiens
Source: Probes & Drugs

Targets (4):
- PRKCA (protein kinase C alpha): biochemical pActivity 5.11
- EGFR (epidermal growth factor receptor): biochemical pActivity 7.08; cellular pActivity 6.0
- SRC (SRC proto-oncogene, non-receptor tyrosine kinase): biochemical pActivity 5.65
- ABL1 (ABL proto-oncogene 1, non-receptor tyrosine kinase): biochemical pActivity 5.87
